Relations of Homo sapiens PTBP2 in MSigDB transcription factor motif sets, through Pathway Commons

PTBP2 has its expression controlled by HMGA1; HNF4A; KAT2B; LEF1; NKX2-1; PTF1A; SMAD4; YY1.